Relations of Homo sapiens TLK2 in curated interaction databases, through Pathway Commons

TLK2 interacts with ABHD14B (IntAct/BioGRID) [PMID 32707033]; AIFM1 (BioGRID) [PMID 36736316]; ALDH3B1 (BioGRID) [PMID 33961781]; ALX4 (IntAct) [PMID 33323470]; AMOTL1 (IntAct/BioGRID) [PMID 27173435]; APEX1 (BioGRID) [PMID 28986522]; AQR (IntAct) [PMID 33323470]; ARHGAP24 (BioGRID) [PMID 36168627]; ARID3A (IntAct) [PMID 33323470]; ARID3B (IntAct) [PMID 33323470]; ARNT (IntAct) [PMID 33323470]; ASF1A (IntAct/BioGRID) [PMID 11470414, 20016786, 24981860, 26496610, 28514442, 33323470 and 2 more]; ASF1B (IntAct/BioGRID) [PMID 11470414, 17353931, 17940067, 20016786, 24981860, 28514442 and 2 more]; ATF3 (IntAct) [PMID 33323470]; AURKA (BioGRID) [PMID 17940067]; BATF3 (BioGRID) [PMID 33961781]; BAZ1A (IntAct) [PMID 33323470]; BAZ2A (IntAct) [PMID 33323470]; BCAP31 (BioGRID) [PMID 33961781]; BCAR1 (BioGRID) [PMID 33001583]; BEND3 (IntAct) [PMID 33323470]; BOP1 (IntAct) [PMID 33323470]; BRD4 (IntAct) [PMID 33323470]; BRIP1 (IntAct) [PMID 33323470]; CABIN1 (IntAct/BioGRID) [PMID 24981860, 28514442, 33961781].
TLK2 interacts with CACTIN (IntAct) [PMID 33323470]; CALML5 (BioGRID) [PMID 24981860]; CBX3 (BioGRID) [PMID 36129980]; CCNK (IntAct) [PMID 33323470]; CDADC1 (IntAct/BioGRID) [PMID 27173435]; CDAN1 (BioGRID) [PMID 24981860]; CDIN1 (BioGRID) [PMID 24981860]; CDK7 (IntAct) [PMID 33323470]; CEP70 (IntAct/BioGRID) [PMID 32296183]; CHD7 (IntAct) [PMID 33323470]; CHD8 (IntAct) [PMID 33323470]; CHMP6 (IntAct/BioGRID) [PMID 32707033]; COBLL1 (IntAct/BioGRID) [PMID 27173435]; CSTA (BioGRID) [PMID 24981860]; CTNNBL1 (IntAct) [PMID 33323470]; DDIT3 (BioGRID) [PMID 33961781]; DHX35 (IntAct) [PMID 33323470]; DHX8 (IntAct) [PMID 33323470]; DIDO1 (IntAct) [PMID 33323470]; DLG1 (HPRD) [PMID 15021905]; DMAP1 (IntAct/BioGRID) [PMID 32296183]; DYNLL1 (IntAct/BioGRID) [PMID 20360068, 26496610, 27173435, 32707033, 33323470, 33961781 and 1 more]; DYNLL2 (IntAct/BioGRID) [PMID 27173435, 32707033, 33323470, 33961781, 35271311]; E2F3 (IntAct) [PMID 33323470]; EBF1 (IntAct) [PMID 33323470].
TLK2 interacts with EBF3 (IntAct) [PMID 33323470]; EID3 (IntAct/BioGRID) [PMID 26186194, 28514442, 33961781]; ELAVL1 (BioGRID) [PMID 19322201]; ELF1 (IntAct) [PMID 33323470]; ELF2 (IntAct) [PMID 33323470]; ESR2 (BioGRID) [PMID 29509190]; ETV6 (BioGRID) [PMID 32296183]; FABP5 (BioGRID) [PMID 24981860]; FEZ1 (BioGRID) [PMID 16484223]; FEZ2 (BioGRID) [PMID 16484223]; FLI1 (IntAct) [PMID 33323470]; FOXC1 (IntAct) [PMID 33323470]; FOXP1 (BioGRID) [PMID 32296183]; FRMD6 (IntAct/BioGRID) [PMID 32296183]; GATAD2A (IntAct) [PMID 33323470]; GMCL1 (IntAct/BioGRID) [PMID 32296183]; GPATCH1 (IntAct) [PMID 33323470]; GSKIP (BioGRID) [PMID 36736316]; GTF2A1 (IntAct) [PMID 33323470]; H1-0 (BioGRID) [PMID 35271311]; H3C1 (BioGRID) [PMID 24981860]; H3C10 (BioGRID) [PMID 24981860]; H3C11 (BioGRID) [PMID 24981860]; H3C12 (BioGRID) [PMID 24981860]; H3C2 (BioGRID) [PMID 24981860].
TLK2 interacts with H3C3 (BioGRID) [PMID 24981860]; H3C4 (BioGRID) [PMID 24981860]; H3C6 (BioGRID) [PMID 24981860]; H3C7 (BioGRID) [PMID 24981860]; H3C8 (BioGRID) [PMID 24981860]; HAT1 (BioGRID) [PMID 24981860]; HDAC5 (IntAct) [PMID 33323470]; HIRA (BioGRID) [PMID 24981860, 33961781]; HOXD13 (IntAct) [PMID 33323470]; IFFO1 (IntAct/BioGRID) [PMID 27173435]; IL36A (IntAct/BioGRID) [PMID 28514442, 33961781]; IRF4 (IntAct/BioGRID) [PMID 21903422]; IRF7 (IntAct/BioGRID) [PMID 21903422]; ISY1 (IntAct) [PMID 33323470]; JMJD1C (IntAct) [PMID 33323470]; JUN (IntAct) [PMID 33323470]; JUNB (IntAct) [PMID 33323470]; JUND (IntAct) [PMID 33323470]; KDM3A (IntAct) [PMID 33323470]; KIF23 (IntAct) [PMID 33323470]; LHX6 (IntAct/BioGRID) [PMID 26186194, 28514442, 33961781]; LIN52 (IntAct) [PMID 33323470]; LIN9 (IntAct) [PMID 33323470]; LRIF1 (IntAct/BioGRID) [PMID 32707033]; LYPLA2 (IntAct) [PMID 33323470].
TLK2 interacts with MAPK3 (IntAct/BioGRID) [PMID 32707033]; MBD2 (IntAct) [PMID 33323470]; MBIP (IntAct) [PMID 33323470]; MCM2 (BioGRID) [PMID 24981860]; MCM3 (IntAct/BioGRID) [PMID 32707033]; MEF2D (IntAct) [PMID 33323470]; METTL3 (IntAct) [PMID 33323470]; MLH1 (IntAct) [PMID 33323470]; MLLT1 (IntAct) [PMID 33323470]; MSANTD2 (IntAct) [PMID 33323470]; MSH3 (IntAct) [PMID 33323470]; MTHFD2 (IntAct) [PMID 33323470]; MYBL2 (IntAct) [PMID 33323470]; MYC (BioGRID) [PMID 36424410]; NACC1 (IntAct) [PMID 33323470]; NASP (BioGRID) [PMID 24981860]; NCBP1 (IntAct) [PMID 33323470]; NCOA6 (IntAct) [PMID 33323470]; NELFB (IntAct) [PMID 33323470]; NELFCD (IntAct) [PMID 33323470]; NFAT5 (IntAct) [PMID 33323470]; NFATC2 (BioGRID) [PMID 27637333]; NFIA (IntAct) [PMID 33323470]; NFIC (IntAct) [PMID 33323470]; NFIX (IntAct) [PMID 33323470].
TLK2 interacts with NSD2 (IntAct) [PMID 33323470]; NTRK1 (BioGRID) [PMID 25921289]; OGT (IntAct) [PMID 33323470]; ORC2 (IntAct) [PMID 33323470]; PAPOLG (IntAct) [PMID 33323470]; PAX5 (IntAct/BioGRID) [PMID 32296183]; PAX6 (IntAct/BioGRID) [PMID 32296183]; PAXBP1 (IntAct) [PMID 33323470]; PCNA (IntAct/BioGRID) [PMID 32707033]; PES1 (IntAct) [PMID 33323470]; PLK1 (IntAct) [PMID 33323470]; PML (BioGRID) [PMID 34795231]; PMS1 (IntAct) [PMID 33323470]; PMS2 (IntAct) [PMID 33323470]; PNKP (IntAct) [PMID 33323470]; POLH (IntAct) [PMID 33323470]; POU2F1 (IntAct) [PMID 33323470]; PPP1R10 (IntAct) [PMID 33323470]; PPP4R3A (IntAct) [PMID 33323470]; PRKN (BioGRID) [PMID 35256949, 35509820]; PSMD9 (BioGRID) [PMID 35271311]; RAD50 (IntAct) [PMID 33323470]; RBBP7 (BioGRID) [PMID 24981860]; REP15 (BioGRID) [PMID 33961781]; RFC5 (IntAct) [PMID 33323470].
TLK2 interacts with RFPL3 (IntAct/BioGRID) [PMID 26186194, 28514442, 33961781]; RFX1 (IntAct) [PMID 33323470]; RIF1 (BioGRID) [PMID 24981860]; RNF8 (IntAct) [PMID 33323470]; RPS27A (IntAct/BioGRID) [PMID 28514442, 33961781]; RPS6KA1 (IntAct/BioGRID) [PMID 23455922]; RPS6KA5 (IntAct) [PMID 33323470]; RSBN1L (IntAct) [PMID 33323470]; S100A14 (BioGRID) [PMID 24981860]; SAP30BP (IntAct) [PMID 33323470]; SBNO1 (IntAct) [PMID 33323470]; SCML1 (IntAct/BioGRID) [PMID 27173435]; SCML2 (IntAct) [PMID 33323470]; SETX (IntAct) [PMID 33323470]; SIN3B (IntAct) [PMID 33323470]; SIX4 (IntAct) [PMID 33323470]; SLC51A (BioGRID) [PMID 26496610]; SLX4 (BioGRID) [PMID 37071664]; SMU1 (IntAct) [PMID 33323470]; SNRNP40 (BioGRID) [PMID 37689310]; SPATA1 (IntAct/BioGRID) [PMID 28514442, 33961781]; SPDL1 (IntAct) [PMID 33323470]; SPRR1B (BioGRID) [PMID 24981860]; SRP9 (IntAct/BioGRID) [PMID 32707033]; STAU1 (BioGRID) [PMID 36232890].
TLK2 interacts with STK24 (BioGRID) [PMID 26344197]; STPG4 (IntAct) [PMID 33323470]; SUPT5H (IntAct) [PMID 33323470]; TBP (IntAct) [PMID 33323470]; TFAP4 (IntAct) [PMID 33323470]; TFIP11 (IntAct) [PMID 33323470]; TIPARP (BioGRID) [PMID 35439318]; TLK1 (IntAct/BioGRID) [PMID 10523312, 28514442, 32707033, 33323470, 33961781, 35271311]; TNNT1 (BioGRID) [PMID 33961781]; TPR (IntAct) [PMID 33323470]; TULP3 (BioGRID) [PMID 33187986]; UBE2I (BioGRID) [PMID 32296183]; UBN1 (IntAct/BioGRID) [PMID 24981860, 33323470]; UBN2 (BioGRID) [PMID 24981860]; USP28 (IntAct) [PMID 33323470]; VPS51 (BioGRID) [PMID 36736316]; WDR83 (IntAct) [PMID 33323470]; WRNIP1 (IntAct) [PMID 33323470]; WTAP (IntAct) [PMID 33323470]; XAB2 (IntAct) [PMID 33323470]; XPO1 (BioGRID) [PMID 22939629]; XPO7 (BioGRID) [PMID 22939629]; YEATS2 (IntAct) [PMID 33323470]; ZBTB10 (IntAct) [PMID 33323470]; ZBTB33 (IntAct) [PMID 33323470].
TLK2 interacts with ZBTB9 (IntAct) [PMID 33323470]; ZCCHC8 (IntAct) [PMID 33323470]; ZHX3 (IntAct) [PMID 33323470]; ZKSCAN4 (IntAct) [PMID 33323470]; ZNF131 (IntAct) [PMID 33323470]; ZNF148 (IntAct) [PMID 33323470]; ZNF281 (IntAct) [PMID 33323470]; ZNF318 (IntAct) [PMID 33323470]; ZNF362 (IntAct) [PMID 33323470]; ZNF521 (BioGRID) [PMID 32296183]; ZSCAN18 (IntAct) [PMID 33323470].